Organism: Mus musculus
Source: Gene Ontology annotations
Aspect: biological process
Evidence codes: ISO sequence orthology; ISS sequence or structural similarity

Genes annotated directly (1):
- Dsg3 (desmoglein 3): involved in, ISS; ISO

GO term: positive regulation of protein localization to adherens junction
Any process that activates or increases the frequency, rate or extent of protein localization to adherens junction. An adherens junction is a cell-cell junction composed of the epithelial cadherin-catenin complex at which the cytoplasmic face of the plasma membrane is attached to actin filaments.
Identifier: GO:1904704
Synonyms: positive regulation of protein localisation in cell-cell adherens junction; positive regulation of protein localisation to cell-cell adherens junction; positive regulation of protein localization in cell-cell adherens junction; up regulation of protein localisation in cell-cell adherens junction; up regulation of protein localisation to cell-cell adherens junction; up regulation of protein localization in cell-cell adherens junction
Parent terms: is a positive regulation of protein localization to cell-cell junction; is a regulation of protein localization to adherens junction
Regulates: positively regulates protein localization to adherens junction
